Kinase: STK38 (serine/threonine kinase 38)
Organism: Homo sapiens
Source: KEA3, PhosD.All library
Content: substrates predicted by PhosD

Predicted substrates (121):
ABL1, ABL2, AKT1, ANKRD28, ANKZF1, ARRB1, ARRB2, ASAP1, ASAP2, ATR, AURKB, BAG3, BLM, CD2AP, CDC5L, CDK2, CDK7, CHD3, CHD4, CHD7, CSNK1G2, CTTN, CTTNBP2, DDX17, DDX18,
DDX3X, DHX15, DNMT1, DOCK4, EEF2K, EGFR, EIF4A3, ERBB4, ERCC3, FER, FN1, GATA4, GRB2, GRK5, HIC1, HLCS, ISG15, ITCH, JAK1, KCNA2, KDM1A, LATS1, LATS2, LRRK2, MAP2K1,
MAP2K5, MAP3K1, MAP3K2, MAPK14, MAPK7, MAPK8, MAPK9, MET, MTA1, MTA2, MTOR, MYLK, MYLK2, MYSM1, NACC2, NEDD8, NOTCH1, NXF1, PAK1, PAK2, PALS1, PASK, PAX3, PLK1, POU5F1,
PPP1R13L, PRKN, PTK2, RAD23A, RAF1, RELA, RIOK1, RUNX1, RUNX2, RUNX3, SCYL2, SF3A1, SGK1, SH3GLB1, SH3PXD2A, SHANK2, SIX3, SMG1, SMURF1, SNRNP200, SPTAN1, SRC, SRPK1, SRPK2, STK38,
STK38L, SUMO1, SUMO2, SUMO3, SYK, TBX5, TJP1, TJP2, TNK2, TP53, TP53BP2, TP63, TP73, UBB, UBD, USP5, VCAM1, WWOX, YES1, ZBTB1, ZEB2
